# GUUUGCU

Organism: Mus musculus
Source: miEAA, miRBase Seed family mature

microRNAs (1):
- mmu-miR-7059-3p
